Structure: ABar
Species: Caenorhabditis elegans
Database: Alliance of Genome Resources curated wild-type expression
Description: embryonic cell
Identifier: WBbt:0006411
Parent terms: is a embryonic cell

Genes expressed here (12):
- inx-3 (Innexin-3): (Nematoda Life Stage, immunohistochemistry) PMID:12679112
- nhr-2 (Nuclear hormone receptor family member nhr-2): (Nematoda Life Stage, immunohistochemistry) PMID:9133437
- sdn-1 (Syndecan;putative syndecan): (Nematoda Life Stage, in situ reporter) PMID:25344071
- scc-1 (Sister chromatid cohesion protein 1): (Nematoda Life Stage, immunohistochemistry) PMID:12808038
- sun-1 (Sun domain-containing protein 1): (Nematoda Life Stage, immunohistochemistry) PMID:15100407
- apx-1 (Anterior pharynx in excess protein 1;Delta-like protein;EGF-like domain-containing protein): (Nematoda Life Stage, RNA in situ) PMID:8674418
- gld-1 (Female germline-specific tumor suppressor gld-1): (Nematoda Life Stage, RNA in situ) PMID:8948583
- mes-3 (Polycomb protein mes-3): (Nematoda Life Stage, immunohistochemistry) PMID:11729149
- mrg-1 (Mortality factor related protein 1): (Nematoda Life Stage, immunohistochemistry) PMID:17215300
- ftt-2 (14-3-3 domain-containing protein;14-3-3-like protein 2): (Nematoda Life Stage, RNA in situ) PMID:9171285
- plp-1 (Transcriptional activator plp-1): (Nematoda Life Stage, immunohistochemistry) PMID:19084000
- glp-1 (glp-1/Notch intracellular domain): (Nematoda Life Stage, immunohistochemistry) PMID:8168128
